Gene list: BL170 (TP53)
Species: Homo sapiens
Database: Harmonizome dataset NURSA Protein Complexes
Set type: protein complex
Association: protein-protein complex associations by identification of protein in complex recovered using IP-MS
Measurement: protein complex by immuno-precipitation followed by mass spectrometry

Genes (76):
ACTG1, EIF4A1, HNRNPM, CD2BP2, NCOR1, DNM2, CLPP, EFTUD2, RBBP4, URB1, EIF4A2, DKK3, TOP2A, HNRNPK, RCC1L, TJP1, MBD3, TPR, BSN, KCNIP3, TUBA3E, SMARCC2, SYNE1, DDX23, PRPF8,
TUBB6, SNRNP40, KCNQ1, SNRPN, EXOSC10, PRPF6, RBBP7, DCD, SNRNP200, TUBB2A, TUBB4B, USP39, TP53, PLEC, GTF2IRD2B, THSD1, MAD1L1, ZIM2, AMPD2, EEF1G, SMARCE1, FLNA, SCAPER, F3, TRIM24,
MVP, RFC2, HSPA1B, ASH1L, THEMIS, KCNK12, EPRS1, LRRC8B, HSPA8, ZC3H14, KAT8, PGBD2, TJP3, DDX39A, ARHGEF1, UBA52, GCC2, HNRNPU, HNRNPA1, HSPA2, LMNA, PAX9, RPS3, NUMA1, HSPA6,
HSP90AA1
